arteriosclerosis
Xenopus laevis, Alliance of Genome Resources disease annotations

An artery disease that is characterized by a thickening and hardening of arterial walls in the arteries.

Identifier: DOID:2349
Synonyms: arterioscleroses; ARTERIOSCLEROSIS DISORDER; arteriosclerotic vascular disease
Parent terms: is a artery disease; is a Arterial Occlusive Diseases
Child terms with annotated genes: Schimke immuno-osseous dysplasia (1); intracranial arteriosclerosis (33); arteriosclerotic cardiovascular disease (109); coronary artery disease (375); intermittent claudication (2); arteriosclerosis obliterans (2); arteriolosclerosis (2)
Further genes annotated only to more specific terms: 398
Evidence codes: IEA electronic annotation

Associated genes (90):
- tnfrsf14.L (TNF receptor superfamily member 14 L homeolog): marker via orthology, IEA based on TNFRSF14 (Hsa)
- il1b.S (interleukin 1 beta S homeolog): implicated via orthology, IEA based on IL1B (Hsa) | marker via orthology, IEA based on IL1B (Hsa)
- alox5ap.S (arachidonate 5-lipoxygenase activating protein S homeolog): marker via orthology, IEA based on ALOX5AP (Hsa)
- furin.L (furin, paired basic amino acid cleaving enzyme L homeolog): marker via orthology, IEA based on FURIN (Hsa)
- mgp.L (matrix Gla protein L homeolog): implicated via orthology, IEA based on MGP (Hsa)
- nme2.L (NME/NM23 nucleoside diphosphate kinase 2 L homeolog): marker via orthology, IEA based on NME2 (Hsa)
- kdr.S (kinase insert domain receptor S homeolog): marker via orthology, IEA based on KDR (Hsa)
- nme2.S (NME/NM23 nucleoside diphosphate kinase 2 S homeolog): marker via orthology, IEA based on NME2 (Hsa)
- serpina1.L (serpin peptidase inhibitor, clade A (alpha-1 antiproteinase, antitrypsin), member 1 L homeolog): implicated via orthology, IEA based on SERPINA1 (Hsa)
- hgf.S (hepatocyte growth factor S homeolog): marker via orthology, IEA based on HGF (Hsa)
- tgfb1.L (transforming growth factor beta 1 L homeolog): marker via orthology, IEA based on TGFB1 (Hsa)
- lepr.L (leptin receptor L homeolog): marker via orthology, IEA based on LEPR (Hsa)
- acat1.L (acetyl-CoA acetyltransferase 1 L homeolog): marker via orthology, IEA based on ACAT1 (Hsa)
- cdh13.L (cadherin 13 L homeolog): marker via orthology, IEA based on CDH13 (Hsa)
- apob.L (apolipoprotein B L homeolog): implicated via orthology, IEA based on APOB (Hsa)
- tgfbr2.S (transforming growth factor beta receptor 2 S homeolog): marker via orthology, IEA based on TGFBR2 (Hsa)
- f13a1.L (coagulation factor XIII, A1 polypeptide L homeolog): implicated via orthology, IEA based on F13A1 (Hsa)
- lipe.L (lipase, hormone-sensitive L homeolog): marker via orthology, IEA based on LIPE (Hsa)
- akr1b1.L (aldo-keto reductase family 1, member B1 (aldose reductase) L homeolog): implicated via orthology, IEA based on AKR1B1 (Hsa)
- lcat.L (lecithin-cholesterol acyltransferase L homeolog): implicated via orthology, IEA based on LCAT (Hsa)
- npy.L (neuropeptide Y L homeolog): implicated via orthology, IEA based on NPY (Hsa)
- npy.S (neuropeptide Y S homeolog): implicated via orthology, IEA based on NPY (Hsa)
- il10.L (interleukin 10 L homeolog): implicated via orthology, IEA based on IL10 (Hsa)
- alox5ap.L (arachidonate 5-lipoxygenase activating protein L homeolog): marker via orthology, IEA based on ALOX5AP (Hsa)
- hgf.L (hepatocyte growth factor L homeolog): marker via orthology, IEA based on HGF (Hsa)
- b2m.S (beta-2-microglobulin S homeolog): marker via orthology, IEA based on B2M (Hsa)
- ldlr.L (low density lipoprotein receptor L homeolog): implicated via orthology, IEA based on LDLR (Hsa)
- nppc.L (natriuretic peptide C L homeolog): marker via orthology, IEA based on NPPC (Hsa)
- mgp.S (matrix Gla protein S homeolog): implicated via orthology, IEA based on MGP (Hsa)
- cd36.S (CD36 molecule (CD36 blood group) S homeolog): marker via orthology, IEA based on CD36 (Hsa)
- apob.S (apolipoprotein B S homeolog): implicated via orthology, IEA based on APOB (Hsa)
- tgfb1.S (transforming growth factor beta 1 S homeolog): marker via orthology, IEA based on TGFB1 (Hsa)
- furin.S (furin, paired basic amino acid cleaving enzyme S homeolog): marker via orthology, IEA based on FURIN (Hsa)
- igf1.L (insulin like growth factor 1 L homeolog): marker via orthology, IEA based on IGF1 (Hsa)
- il6st.L (interleukin 6 cytokine family signal transducer L homeolog): implicated via orthology, IEA based on IL6ST (Hsa)
- mmp9.2.S (matrix metallopeptidase 9 gene 2 S homeolog): implicated via orthology, IEA based on MMP9 (Hsa)
- f7.S (coagulation factor 7 (serum prothrombin conversion accelerator) S homeolog): marker via orthology, IEA based on F7 (Hsa)
- abcg5.S (ATP binding cassette subfamily G member 5 S homeolog): implicated via orthology, IEA based on ABCG5 (Hsa)
- ptgs2.S (prostaglandin-endoperoxide synthase 2S homeolog): implicated via orthology, IEA based on PTGS2 (Hsa)
- abcg8.S (ATP binding cassette subfamily G member 8 S homeolog): implicated via orthology, IEA based on ABCG8 (Hsa)
- ldlr.S (low density lipoprotein receptor S homeolog): implicated via orthology, IEA based on LDLR (Hsa)
- itga2.L (integrin subunit alpha 2 L homeolog): implicated via orthology, IEA based on ITGA2 (Hsa)
- ptger4.S (prostaglandin E receptor 4 S homeolog): implicated via orthology, IEA based on PTGER4 (Hsa)
- alpl.S (alkaline phosphatase, liver/bone/kidney S homeolog): marker via orthology, IEA based on ALPL (Hsa)
- mmp14.L (matrix metallopeptidase 14 L homeolog): marker via orthology, IEA based on MMP14 (Hsa)
- lepr.S (leptin receptor S homeolog): marker via orthology, IEA based on LEPR (Hsa)
- mmp13.S (matrix metallopeptidase 13 S homeolog): implicated via orthology, IEA based on MMP13 (Hsa)
- mmp1.L (matrix metallopeptidase 1 L homeolog): implicated via orthology, IEA based on MMP1 (Hsa)
- cd36.L (CD36 molecule (CD36 blood group) L homeolog): marker via orthology, IEA based on CD36 (Hsa)
- alpl.L (alkaline phosphatase, liver/bone/kidney L homeolog): marker via orthology, IEA based on ALPL (Hsa)
- akr1b1.S (aldo-keto reductase family 1, member B1 (aldose reductase) S homeolog): implicated via orthology, IEA based on AKR1B1 (Hsa)
- tnfsf10.L (TNF superfamily member 10 L homeolog): implicated via orthology, IEA based on TNFSF10 (Hsa)
- tgfbr2.L (transforming growth factor beta receptor 2 L homeolog): marker via orthology, IEA based on TGFBR2 (Hsa)
- msr1.L (macrophage scavenger receptor 1 L homeolog): implicated via orthology, IEA based on MSR1 (Hsa)
- pappa.L (pappalysin 1 L homeolog): marker via orthology, IEA based on PAPPA (Hsa)
- esr1.S (estrogen receptor 1 S homeolog): implicated via orthology, IEA based on ESR1 (Hsa)
- b2m.L (beta-2-microglobulin L homeolog): marker via orthology, IEA based on B2M (Hsa)
- msr1.S (macrophage scavenger receptor 1 S homeolog): implicated via orthology, IEA based on MSR1 (Hsa)
- il10.S (interleukin 10 S homeolog): implicated via orthology, IEA based on IL10 (Hsa)
- tnfsf10.S (TNF superfamily member 10 S homeolog): implicated via orthology, IEA based on TNFSF10 (Hsa)
- egr1.S (early growth response 1 S homeolog): marker via orthology, IEA based on EGR1 (Hsa)
- igf1.S (insulin like growth factor 1 S homeolog): marker via orthology, IEA based on IGF1 (Hsa)
- mmp3.L (matrix metallopeptidase 3 L homeolog): implicated via orthology, IEA based on MMP3 (Hsa)
- mmp9.2.L (matrix metallopeptidase 9 gene 2 L homeolog): implicated via orthology, IEA based on MMP9 (Hsa)
- mmp1.S (matrix metallopeptidase 1 S homeolog): implicated via orthology, IEA based on MMP1 (Hsa)
- f13a1.S (coagulation factor XIII, A1 polypeptide S homeolog): implicated via orthology, IEA based on F13A1 (Hsa)
- il6st.S (interleukin 6 cytokine family signal transducer S homeolog): implicated via orthology, IEA based on IL6ST (Hsa)
- lipe.S (lipase, hormone-sensitive S homeolog): marker via orthology, IEA based on LIPE (Hsa)
- mmp9.S (matrix metallopeptidase 9 gene 1 S homeolog): implicated via orthology, IEA based on MMP9 (Hsa)
- hspd1.L (heat shock protein family D (Hsp60) member 1 L homeolog): implicated via orthology, IEA based on HSPD1 (Hsa)
- ptger4.L (prostaglandin E receptor 4 L homeolog): implicated via orthology, IEA based on PTGER4 (Hsa)
- alox5.L (arachidonate 5-lipoxygenase L homeolog): implicated via orthology, IEA based on ALOX5 (Hsa)
- tnfrsf14.S (TNF receptor superfamily member 14 S homeolog): marker via orthology, IEA based on TNFRSF14 (Hsa)
- esr1.L (estrogen receptor 1 L homeolog): implicated via orthology, IEA based on ESR1 (Hsa)
- cdh13.S (cadherin 13 S homeolog): marker via orthology, IEA based on CDH13 (Hsa)
- il1b.L (interleukin 1 beta L homeolog): implicated via orthology, IEA based on IL1B (Hsa) | marker via orthology, IEA based on IL1B (Hsa)
- kdr.L (kinase insert domain receptor L homeolog): marker via orthology, IEA based on KDR (Hsa)
- ptgs2.L (prostaglandin-endoperoxide synthase 2 L homeolog): implicated via orthology, IEA based on PTGS2 (Hsa)
- notch4.S (notch 4 S homeolog): marker via orthology, IEA based on NOTCH4 (Hsa)
- pappa.S (pappalysin 1 S homeolog): marker via orthology, IEA based on PAPPA (Hsa)
- met.L (MET proto-oncogene, receptor tyrosine kinase L homeolog): marker via orthology, IEA based on MET (Hsa)
- acat1.S (acetyl-CoA acetyltransferase 1 S homeolog): marker via orthology, IEA based on ACAT1 (Hsa)
- nppc.S (natriuretic peptide C S homeolog): marker via orthology, IEA based on NPPC (Hsa)
- alox5.S (arachidonate 5-lipoxygenase S homeolog): implicated via orthology, IEA based on ALOX5 (Hsa)
- mmp14.S (matrix metallopeptidase 14 S homeolog): marker via orthology, IEA based on MMP14 (Hsa)
- serpina1.S (serpin peptidase inhibitor, clade A (alpha-1 antiproteinase, antitrypsin), member 1 S homeolog): implicated via orthology, IEA based on SERPINA1 (Hsa)
- met.S (MET proto-oncogene, receptor tyrosine kinase S homeolog): marker via orthology, IEA based on MET (Hsa)
- egr1.L (early growth response 1 L homeolog): marker via orthology, IEA based on EGR1 (Hsa)
- hspd1.S (heat shock protein family D (Hsp60) member 1 S homeolog): implicated via orthology, IEA based on HSPD1 (Hsa)
- mmp2.S (matrix metallopeptidase 2 S homeolog): implicated via orthology, IEA based on MMP2 (Hsa)
